Organism: Homo sapiens
Source: MSigDB 2026.2.Hs, GO biological process

Members (24):
- FOXO1 (forkhead box O1)
- TXNRD2 (thioredoxin reductase 2)
- MMP2 (matrix metallopeptidase 2)
- VMA12 (vacuolar ATPase assembly factor VMA12)
- KCNA5 (potassium voltage-gated channel subfamily A member 5)
- EPO (erythropoietin)
- VMA22 (vacuolar ATPase assembly factor VMA22)
- ATP6V1G1 (ATPase H+ transporting V1 subunit G1)
- COL1A1 (collagen type I alpha 1 chain)
- ATP6V0A2 (ATPase H+ transporting V0 subunit a2)
- POLB (DNA polymerase beta)
- SLC7A5 (solute carrier family 7 member 5)
- CAV1 (caveolin 1)
- ATP6V0D1 (ATPase H+ transporting V0 subunit d1)
- NAPA (NSF attachment protein alpha)
- MT-ATP6 (mitochondrially encoded ATP synthase 6)
- CAT (catalase)
- LCN2 (lipocalin 2)
- ATG7 (autophagy related 7)
- ATP6V1A (ATPase H+ transporting V1 subunit A)
- FAS (Fas cell surface death receptor)
- ATP6AP1 (ATPase H+ transporting accessory protein 1)
- CYP1A1 (cytochrome P450 family 1 subfamily A member 1)
- BNIP3 (BCL2 interacting protein 3)

Gene set: GOBP_RESPONSE_TO_INCREASED_OXYGEN_LEVELS
response to increased oxygen levels
Exact source: GO:0036296
